Phenotype: decreased vegetative cell population viability on galactose carbon source
Species: Schizosaccharomyces pombe
Database: PomBase single-locus phenotype annotations
Description: A vegetative cell population phenotype in which a lower than normal proportion of cells is viable when the medium contains galactose as carbon source. In High Throughput Phenotyping this is typically assessed using phloxine as a dye.
Identifier: FYPO:0009012
Parent terms: is a decreased vegetative cell population viability

Genes whose perturbation gives this phenotype (15):
- rps2402 (40S ribosomal protein eS24): rps2402delta (deletion, cell growth assay) PMID:34984977
- SPOM_SPNCRNA.311 (ncRNA): SPNCRNA.311delta (deletion, cell growth assay) PMID:34984977
- SPNCRNA.4302: SPNCRNA.4302delta (deletion, cell growth assay) PMID:34984977
- SPNCRNA.7767: SPNCRNA.7767delta (deletion, cell growth assay) PMID:34984977
- SPOM_SPNCRNA.253 (ncRNA): SPNCRNA.253delta (deletion, cell growth assay) PMID:34984977
- SPNCRNA.5040: SPNCRNA.5040delta (deletion, cell growth assay) PMID:34984977
- mrc1 (claspin): mrc1delta (deletion, cell viability assay) PMID:34984977
- SPNCRNA.7506: SPNCRNA.7506delta (deletion, cell growth assay) PMID:34984977
- SPOM_SPNCRNA.175 (ncRNA): SPNCRNA.175delta (deletion, cell growth assay) PMID:34984977
- SPNCRNA.5036: SPNCRNA.5036delta (deletion, cell growth assay) PMID:34984977
- SPNCRNA.7507: SPNCRNA.7507delta (deletion, cell growth assay) PMID:34984977
- ppr4 (translation regulator Ppr4): ppr4delta (deletion, cell viability assay) PMID:34984977
- SPOM_SPNCRNA.603 (ncRNA): SPNCRNA.603delta (deletion, cell growth assay) PMID:34984977
- reb1 (RNA polymerase I transcription termination factor/ RNA polymerase II transcription factor Reb1): reb1delta (deletion, cell viability assay) PMID:34984977
- pht1 (histone H2A.Z-like protein Pht1): pht1delta (deletion, cell viability assay) PMID:34984977
